# 4-phenylbutyric acid

Organism: Homo sapiens
Source: Harmonizome dataset CTD Gene-Chemical Interactions
Set type: chemical
Association: gene-chemical associations by manual literature curation
Measurement: association by literature curation

A monocarboxylic acid the structure of which is that of butyric acid substituted with a phenyl group at C-4. It is a histone deacetylase inhibitor that displays anticancer activity. It inhibits cell proliferation, invasion and migration and induces apoptosis in glioma cells. It also inhibits protein isoprenylation, depletes plasma glutamine, increases production of foetal haemoglobin through transcriptional activation of the gamma-globin gene and affects hPPARgamma activation. (Chemical Entities of Biological Interest Ontology, CHEBI_41500)

Genes (32):
- NFE2L2 (NFE2 like bZIP transcription factor 2)
- CDKN1A (cyclin dependent kinase inhibitor 1A)
- MAPK1 (mitogen-activated protein kinase 1)
- PARK7 (Parkinsonism associated deglycase)
- CASP12 (caspase 12 (gene/pseudogene))
- SLC2A4 (solute carrier family 2 member 4)
- APP (amyloid beta precursor protein)
- MAPK9 (mitogen-activated protein kinase 9)
- TH (tyrosine hydroxylase)
- MEF2A (myocyte enhancer factor 2A)
- MECP2 (methyl-CpG binding protein 2)
- SNCA (synuclein alpha)
- DDIT3 (DNA damage inducible transcript 3)
- UMOD (uromodulin)
- LEPR (leptin receptor)
- EIF2S1 (eukaryotic translation initiation factor 2 subunit alpha)
- CASP3 (caspase 3)
- TUBB3 (tubulin beta 3 class III)
- BAX (BCL2 associated X, apoptosis regulator)
- CFTR (CF transmembrane conductance regulator)
- MAPK8 (mitogen-activated protein kinase 8)
- HSPA5 (heat shock protein family A (Hsp70) member 5)
- NCF1 (neutrophil cytosolic factor 1)
- IL1B (interleukin 1 beta)
- CASP7 (caspase 7)
- MAGEA9 (MAGE family member A9)
- PPARGC1A (PPARG coactivator 1 alpha)
- CXCL8 (C-X-C motif chemokine ligand 8)
- MAPK3 (mitogen-activated protein kinase 3)
- TGFB1 (transforming growth factor beta 1)
- HDAC1 (histone deacetylase 1)
- ERN1 (endoplasmic reticulum to nucleus signaling 1)

Link: http://ctdbase.org/detail.go?type=chem&acc=C075773
